SMC5 (Homo sapiens): relations recorded in curated interaction databases

SMC5 interacts with AATF (IntAct) [PMID 36373674]; ADNP (IntAct) [PMID 36373674]; AFF4 (IntAct) [PMID 36373674]; ANAPC4 (IntAct) [PMID 36373674]; ANKRD11 (IntAct) [PMID 36373674]; APBB1 (IntAct) [PMID 24284412]; ARID3B (IntAct) [PMID 36373674]; ASF1B (IntAct) [PMID 17353931]; BCAR1 (BioGRID) [PMID 33001583]; BCLAF1 (IntAct) [PMID 36373674]; BCOR (IntAct) [PMID 36373674]; BLM (IntAct) [PMID 36373674]; BRCA1 (IntAct/BioGRID) [PMID 29656893, 36373674]; BRD4 (BioGRID) [PMID 32416067]; BRIP1 (IntAct) [PMID 36373674]; BUD13 (IntAct) [PMID 36373674]; BYSL (IntAct) [PMID 36373674]; CDC34 (BioGRID) [PMID 29564676]; CENPC (IntAct) [PMID 36373674]; CENPT (IntAct) [PMID 36373674]; CIP2A (BioGRID) [PMID 25833693]; COIL (IntAct) [PMID 36373674]; CSTPP1 (IntAct) [PMID 36373674]; CYC1 (IntAct) [PMID 36373674]; DCPS (BioGRID) [PMID 29478914].
SMC5 interacts with DDX10 (IntAct) [PMID 36373674]; DDX41 (IntAct) [PMID 36373674]; DDX50 (IntAct) [PMID 36373674]; DISC1 (IntAct/BioGRID) [PMID 32296183]; DNTTIP2 (IntAct) [PMID 36373674]; EID3 (IntAct/BioGRID) [PMID 26186194, 28514442, 32389690, 33961781]; ELOA (IntAct) [PMID 36373674]; ERVW-1 (IntAct) [PMID 36373674]; ESF1 (IntAct) [PMID 36373674]; FANCM (IntAct) [PMID 36373674]; FTSJ3 (IntAct) [PMID 36373674]; GNL2 (IntAct) [PMID 36373674]; GNL3 (IntAct) [PMID 36373674]; H1-1 (IntAct/BioGRID) [PMID 30021884]; H1-5 (IntAct/BioGRID) [PMID 30021884]; HIVEP1 (IntAct) [PMID 36373674]; HTATSF1 (IntAct) [PMID 36373674]; KPNA3 (IntAct) [PMID 36373674]; LAS1L (IntAct) [PMID 36373674]; MDC1 (IntAct/BioGRID) [PMID 29656893, 36373674]; MFAP1 (IntAct) [PMID 36373674]; MGA (IntAct) [PMID 36373674]; MKI67 (IntAct) [PMID 36373674]; MLLT6 (IntAct) [PMID 36373674]; MPHOSPH10 (IntAct) [PMID 36373674].
SMC5 interacts with MYBL2 (IntAct) [PMID 36373674]; NAT10 (IntAct) [PMID 36373674]; NCL (IntAct) [PMID 36373674]; NELFE (IntAct) [PMID 36373674]; NOL6 (IntAct) [PMID 36373674]; NOL8 (IntAct) [PMID 36373674]; NOP2 (IntAct) [PMID 36373674]; NPM1 (IntAct) [PMID 36373674]; NSMCE1 (IntAct/BioGRID) [PMID 16055714, 18086888, 26186194, 26344197, 28514442, 32389690 and 2 more]; NSMCE2 (IntAct/BioGRID) [PMID 16055714, 18086888, 22751501, 26344197, 32389690]; NSMCE3 (IntAct/BioGRID) [PMID 18086888, 26344197, 29225034, 32389690, 33961781, 36373674]; NSMCE4A (IntAct/BioGRID) [PMID 18086888, 26186194, 28514442, 30185588, 33961781, 36373674]; NUP214 (IntAct) [PMID 36373674]; PARN (IntAct) [PMID 36373674]; PAXBP1 (IntAct) [PMID 36373674]; PCCA (IntAct) [PMID 36373674]; PDCD11 (IntAct) [PMID 36373674]; PJA1 (IntAct/BioGRID) [PMID 28514442, 33961781]; PLEKHA4 (BioGRID) [PMID 31091453]; PML (BioGRID) [PMID 17589526]; POGZ (IntAct) [PMID 36373674]; PRKN (BioGRID) [PMID 35256949]; PTGES3 (BioGRID) [PMID 33961781]; RABL2A (BioGRID) [PMID 22939629]; RAD18 (IntAct) [PMID 36373674].
SMC5 interacts with RAD50 (BioGRID) [PMID 26344197]; RANBP2 (IntAct) [PMID 36373674]; RFC1 (IntAct) [PMID 36373674]; RFXANK (BioGRID) [PMID 33961781]; RNF4 (BioGRID) [PMID 29180619]; RPS17 (IntAct) [PMID 36373674]; RREB1 (IntAct) [PMID 36373674]; RRP1B (IntAct) [PMID 36373674]; RRS1 (IntAct) [PMID 36373674]; SAYSD1 (IntAct) [PMID 36373674]; SETD2 (IntAct) [PMID 36373674]; SGTA (BioGRID) [PMID 22939629]; SIMC1 (IntAct) [PMID 36373674]; SLF1 (BioGRID) [PMID 33961781]; SLF2 (IntAct/BioGRID) [PMID 32389690, 33961781, 36373674]; SLX9 (IntAct) [PMID 36373674]; SMC6 (IntAct/BioGRID) [PMID 11408570, 15601840, 18086888, 26344197, 26496610, 32389690 and 2 more]; SMN1 (IntAct/BioGRID) [PMID 21900206]; SMN2 (IntAct/BioGRID) [PMID 21900206]; STAU1 (BioGRID) [PMID 36232890]; STN1 (IntAct/BioGRID) [PMID 26186194, 28514442, 33961781]; SUMO1 (IntAct) [PMID 36373674]; SUMO2 (IntAct) [PMID 36373674]; TARBP2 (IntAct) [PMID 36373674]; TASOR2 (IntAct) [PMID 36373674].
SMC5 interacts with TERF2 (BioGRID) [PMID 17589526]; TFIP11 (IntAct) [PMID 36373674]; THRAP3 (IntAct) [PMID 36373674]; TIMELESS (BioGRID) [PMID 21573113]; TIPARP (BioGRID) [PMID 35439318]; TK1 (IntAct/BioGRID) [PMID 21900206]; TOP2A (IntAct) [PMID 36373674]; TOP2B (IntAct) [PMID 36373674]; TOPBP1 (IntAct) [PMID 36373674]; TP53 (BioGRID) [PMID 32807901]; TP53BP1 (IntAct/BioGRID) [PMID 29656893]; TRIM67 (BioGRID) [PMID 36215168]; UBN1 (IntAct) [PMID 36373674]; UBN2 (IntAct) [PMID 36373674]; UIMC1 (IntAct) [PMID 36373674]; UQCRH (IntAct) [PMID 36373674]; USP36 (IntAct) [PMID 36373674]; UTP14A (IntAct) [PMID 36373674]; UTP3 (IntAct) [PMID 36373674]; VCY (IntAct) [PMID 36373674]; VCY1B (IntAct) [PMID 36373674]; VHL (BioGRID) [PMID 35205757]; WDR3 (IntAct) [PMID 36373674]; YWHAZ (IntAct) [PMID 17353931]; ZBTB33 (IntAct) [PMID 36373674].
SMC5 interacts with ZBTB9 (IntAct) [PMID 36373674]; ZHX3 (IntAct) [PMID 36373674]; ZKSCAN4 (IntAct) [PMID 36373674]; ZMYM2 (IntAct) [PMID 36373674]; ZNF281 (IntAct) [PMID 36373674]; ZNF512 (IntAct) [PMID 36373674]; ZNF597 (IntAct/BioGRID) [PMID 26186194, 28514442, 33961781]; ZRANB1 (BioGRID) [PMID 35944360].
SMC5 is in a complex with EID3 (IntAct) [PMID 14681455, 27427983, 32389690]; NSMCE1 (IntAct) [PMID 14681455, 27427983, 32389690]; NSMCE2 (IntAct) [PMID 14681455, 27427983, 32389690]; NSMCE3 (IntAct) [PMID 14681455, 27427983, 32389690]; NSMCE4A (IntAct) [PMID 14681455, 27427983, 32389690]; SLF1 (IntAct) [PMID 14681455, 27427983, 32389690]; SLF2 (IntAct) [PMID 14681455, 27427983, 32389690]; SMC6 (IntAct) [PMID 14681455, 27427983, 32389690].